Structure: Dpp
Species: Caenorhabditis elegans
Database: Alliance of Genome Resources curated wild-type expression
Description: embryonic cell
Identifier: WBbt:0006199
Parent terms: is a embryonic cell

Genes expressed here (6):
- hlh-1 (Myoblast determination protein 1 homolog): (Nematoda Life Stage, in situ reporter) PMID:18587405
- pal-1 (Homeobox protein pal-1): (Nematoda Life Stage, immunohistochemistry) PMID:11133155
- pes-1 (Forkhead box protein pes-1): (Nematoda Life Stage, in situ reporter) PMID:8162851
- hnd-1 (Hand transcription factor 1): (Nematoda Life Stage, in situ reporter) PMID:12756172
- fkh-2 (Forkhead box protein fkh-2): (Nematoda Life Stage, in situ reporter) PMID:11044397
- hlh-2 (Helix-loop-helix protein hlh-2): (Nematoda Life Stage, immunohistochemistry) PMID:9187144
